Gene set: ISOPROTERENOL
Species: Homo sapiens
Database: Harmonizome dataset DGIdb Drug Targets 2026
Link: https://dgidb.org/results?searchType=drug&searchTerms=ISOPROTERENOL
Set type: drug
Association: protein-drug associations by data aggregation and curation
Measurement: association by data aggregation

Genes (25):
- SRI (sorcin)
- AANAT (aralkylamine N-acetyltransferase)
- LIPE (lipase E, hormone sensitive type)
- CP (ceruloplasmin)
- ADRB2 (adrenoceptor beta 2)
- IL12B (interleukin 12B)
- GFAP (glial fibrillary acidic protein)
- NRG1 (neuregulin 1)
- HSPA4 (heat shock protein family A (Hsp70) member 4)
- ADRB1 (adrenoceptor beta 1)
- CYP19A1 (cytochrome P450 family 19 subfamily A member 1)
- MAPK10 (mitogen-activated protein kinase 10)
- CSF2 (colony stimulating factor 2)
- ADRB3 (adrenoceptor beta 3)
- ADRA2B (adrenoceptor alpha 2B)
- PIK3CG (phosphatidylinositol-4,5-bisphosphate 3-kinase catalytic subunit gamma)
- ADRA1B (adrenoceptor alpha 1B)
- ADRA1D (adrenoceptor alpha 1D)
- ADRA2A (adrenoceptor alpha 2A)
- ADRA2C (adrenoceptor alpha 2C)
- ADRA1A (adrenoceptor alpha 1A)
- MTOR (mechanistic target of rapamycin kinase)
- CBX1 (chromobox 1)
- VDR (vitamin D receptor)
- EHMT2 (euchromatic histone lysine methyltransferase 2)
